Organism: Homo sapiens
Source: Harmonizome dataset PFOCR Pathway Figure Associations 2024
Set type: pathway
Association: protein-pathway associations extracted from figures in published literature
Measurement: association by literature curation

Genes (11):
- ULK1 (unc-51 like autophagy activating kinase 1)
- ATG16L1 (autophagy related 16 like 1)
- ATG12 (autophagy related 12)
- ATG7 (autophagy related 7)
- ATG5 (autophagy related 5)
- UVRAG (UV radiation resistance associated)
- ATG13 (autophagy related 13)
- ATG3 (autophagy related 3)
- MTOR (mechanistic target of rapamycin kinase)
- ATG10 (autophagy related 10)
- PI3 (peptidase inhibitor 3)

Gene set: PMC10302997__F1
Emerging role of autophagy in colorectal cancer: Progress and prospects for clinical intervention (Pathway Figure Optical Character Recognition, )
Study: PMC10302997
Link: https://pfocr.wikipathways.org/figures/PMC10302997__F1.html
